GO term: nitric oxide dioxygenase [NAD(P)H] activity
Species: Pseudomonas aeruginosa PAO1
Database: Gene Ontology annotations
Description: Catalysis of the reaction: 2 NO + 2 O2 + NAD(P)H + H+ = 2 nitrate + NAD(P)+.
Identifier: GO:0008941
Parent terms: is a oxidoreductase activity, acting on paired donors, with incorporation or reduction of molecular oxygen, NAD(P)H as one donor, and incorporation of two atoms of oxygen into one donor
Aspect: molecular function
Evidence codes: IBA biological aspect of ancestor; IEA electronic annotation

Genes annotated directly (1):
- fhp (flavohemoprotein): enables, IEA; IBA
